Gene list: Basal cell:Salivary Gland
Species: Homo sapiens
Database: Enrichr library CellMarker Augmented 2021
Set type: marker genes of a cell type
Resource: http://biocc.hrbmu.edu.cn/CellMarker/

Genes (98):
GSDMC, FOXN1, SPRR1B, SPRR1A, FAM25A, DUOX1, KRT16P6, TRIM29, KLK11, PGLYRP4, KLK5, S100A7, PGLYRP3, SERPINB4, ADH7, ANXA8, KRT16P3, NECTIN4, FAT2, TP63, KRT6A, LGALS7B, AADACL2, CALML3, TP53AIP1,
SYT8, SPRR2D, COL17A1, ADGRF4, ITGB6, GPR87, DUOXA1, KRT14, KRT6C, SLURP1, IL20RB, LIPK, ANXA8L1, DSG3, PNLIPRP3, FGFBP1, LGALS7, LCE3E, KRT16, GJB4, LY6D, RAET1E, KRT4, CRCT1, ALDH3B2,
CAPNS2, ZNF750, S100A2, LCE1B, SERPINB3, SLC10A6, SPRR2G, CALML5, KRT78, KRT16P4, KRT15, KRT13, KRT16P5, GJB5, RNASE7, SERPINB5, RPTN, ABCA12, KRT6B, DSG1, TMEM40, WFDC5, LCE1C, SDR16C5, SERPINB13,
PLA2G4E, DSC3, PKP1, TACSTD2, SERPINB12, SPRR2E, LCE3D, IGFL1, KRT17, KRT5, GBP6, CERS3, KLK9, SPRR4, CLCA2, TNS4, IVL, SACK1C, SPRR3, SCEL, CYP4B1, SPRR2A, GJB3
